Relations of Homo sapiens LAIR1 in curated interaction databases, through Pathway Commons

LAIR1 interacts with ABCC2 (BioGRID) [PMID 33961781]; APP (BioGRID) [PMID 21832049]; COL1A1 (BioGRID) [PMID 888800000996]; CSK (IntAct/HPRD) [PMID 16380958]; H3-7 (BioGRID) [PMID 33961781]; PTPN11 (BioGRID/HPRD) [PMID 9285412, 10903717]; PTPN6 (IntAct/BioGRID/HPRD) [PMID 9285412, 10660620, 10764762, 10903717, 11160222, 15703304]; SLX9 (BioGRID) [PMID 33961781].